GO term: glucocorticoid catabolic process
Species: Homo sapiens
Database: Gene Ontology annotations
Description: The chemical reactions and pathways resulting in the breakdown of glucocorticoids, hormonal C21 corticosteroids synthesized from cholesterol.
Identifier: GO:0006713
Synonyms: glucocorticoid breakdown; glucocorticoid catabolism; glucocorticoid degradation
Parent terms: is a steroid catabolic process; is a glucocorticoid metabolic process
Aspect: biological process
Evidence codes: IDA direct assay; IEA electronic annotation

Genes annotated directly (2):
- HSD11B1 (hydroxysteroid 11-beta dehydrogenase 1): involved in, IEA
- YWHAH (tyrosine 3-monooxygenase/tryptophan 5-monooxygenase activation protein eta): involved in, IDA PMID:15790729
